Set: p43212
Species: Homo sapiens
Database: Harmonizome dataset GeneRIF Biological Term Annotations
Set type: biological term
Association: gene-biological term associations from literature-supported statements describing functions of genes
Measurement: association by literature curation

Genes (8):
- GARS1 (glycyl-tRNA synthetase 1)
- LGALS8 (galectin 8)
- PDCD10 (programmed cell death 10)
- PDP1 (pyruvate dehydrogenase phosphatase catalytic subunit 1)
- POLR2E (RNA polymerase II, I and III subunit E)
- SET (SET nuclear proto-oncogene)
- SHARPIN (SHANK associated RH domain interactor)
- STK26 (serine/threonine kinase 26)
